Cell type: Luminal cell, Breast
Species: Homo sapiens
Database: CellMarker 2.0
Cell Ontology: CL:0002235
Papers: A human organoid system that self-organizes to recapitulate growth and differentiation of a benign mammary tumor. Proceedings of the National Academy of Sciences of the United States of America 2019 (PMID 31101720)
Tissue: Breast
Condition: normal

Marker genes (1):
- KRT8 (keratin 8): reported as CK8; experiment (PMID 31101720)
